Gene set: Shprintzen-Goldberg syndrome ORPHA:2462
Species: Homo sapiens
Database: Enrichr library Orphanet Augmented 2021
Set type: genes associated with a disease
Resource: http://www.orphadata.org/

Genes (102):
- ABL1 (ABL proto-oncogene 1, non-receptor tyrosine kinase)
- ADAMTS1 (ADAM metallopeptidase with thrombospondin type 1 motif 1)
- ADAMTS12 (ADAM metallopeptidase with thrombospondin type 1 motif 12)
- ADAMTS7 (ADAM metallopeptidase with thrombospondin type 1 motif 7)
- ADAMTSL1 (ADAMTS like 1)
- ADGRA2 (adhesion G protein-coupled receptor A2)
- ANGPTL2 (angiopoietin like 2)
- ANTXR1 (ANTXR cell adhesion molecule 1)
- ARHGAP23 (Rho GTPase activating protein 23)
- ARHGEF17 (Rho guanine nucleotide exchange factor 17)
- ARHGEF25 (Rho guanine nucleotide exchange factor 25)
- ATN1 (atrophin 1)
- BACE1 (beta-secretase 1)
- BGN (biglycan)
- CALD1 (caldesmon 1)
- CAVIN1 (caveolae associated protein 1)
- CCN2 (cellular communication network factor 2)
- CDC42BPB (CDC42 binding protein kinase beta)
- CDH11 (cadherin 11)
- CLIP3 (CAP-Gly domain containing linker protein 3)
- CNOT12 (CCR4-NOT transcription complex subunit 12)
- CNTNAP1 (contactin associated protein 1)
- COL12A1 (collagen type XII alpha 1 chain)
- COL16A1 (collagen type XVI alpha 1 chain)
- COL1A1 (collagen type I alpha 1 chain)
- COL1A2 (collagen type I alpha 2 chain)
- COL3A1 (collagen type III alpha 1 chain)
- COL4A1 (collagen type IV alpha 1 chain)
- COL4A2 (collagen type IV alpha 2 chain)
- COL5A1 (collagen type V alpha 1 chain)
- COL5A2 (collagen type V alpha 2 chain)
- COL6A1 (collagen type VI alpha 1 chain)
- COL6A2 (collagen type VI alpha 2 chain)
- CSPG4 (chondroitin sulfate proteoglycan 4)
- CTIF (cap binding complex dependent translation initiation factor)
- DDR2 (discoidin domain receptor tyrosine kinase 2)
- DKK3 (dickkopf Wnt signaling pathway inhibitor 3)
- DPYSL3 (dihydropyrimidinase like 3)
- EFEMP2 (EGF-like fibulin extracellular matrix protein 2)
- EVC (EvC ciliary complex subunit 1)
- FAT4 (FAT atypical cadherin 4)
- FBN1 (fibrillin 1)
- FBXL7 (F-box and leucine rich repeat protein 7)
- FGFR1 (fibroblast growth factor receptor 1)
- FKBP10 (FKBP prolyl isomerase 10)
- FLNC (filamin C)
- FN1 (fibronectin 1)
- FSTL1 (follistatin like 1)
- GJA1 (gap junction protein alpha 1)
- GLIS2 (GLIS family zinc finger 2)
- HEG1 (heart development protein with EGF like domains 1)
- HSPB6 (heat shock protein family B (small) member 6)
- HSPG2 (heparan sulfate proteoglycan 2)
- ISLR (immunoglobulin superfamily containing leucine rich repeat)
- JCAD (junctional cadherin 5 associated)
- KANK2 (KN motif and ankyrin repeat domains 2)
- KIRREL1 (kirre like nephrin family adhesion molecule 1)
- LAMA4 (laminin subunit alpha 4)
- LAMB1 (laminin subunit beta 1)
- LMOD1 (leiomodin 1)
- LOX (lysyl oxidase)
- LOXL2 (lysyl oxidase like 2)
- LRP1 (LDL receptor related protein 1)
- LTBP2 (latent transforming growth factor beta binding protein 2)
- MAP4 (microtubule associated protein 4)
- MEGF8 (multiple EGF like domains 8)
- MFGE8 (milk fat globule EGF and factor V/VIII domain containing)
- MMP2 (matrix metallopeptidase 2)
- MPRIP (myosin phosphatase Rho interacting protein)
- MRC2 (mannose receptor C-type 2)
- MRGPRF (MAS related GPR family member F)
- MTSS2 (MTSS I-BAR domain containing 2)
- MXRA8 (matrix remodeling associated 8)
- NAV1 (neuron navigator 1)
- NID2 (nidogen 2)
- NLGN2 (neuroligin 2)
- P3H3 (prolyl 3-hydroxylase 3)
- PCDH18 (protocadherin 18)
- PCDHGB7 (protocadherin gamma subfamily B, 7)
- PDGFRB (platelet derived growth factor receptor beta)
- PHLDB1 (pleckstrin homology like domain family B member 1)
- PKD1 (polycystin 1, transient receptor potential channel interacting)
- POSTN (periostin)
- PRRX1 (paired related homeobox 1)
- SCARF2 (scavenger receptor class F member 2)
- SELENON (selenoprotein N)
- SH3PXD2A (SH3 and PX domains 2A)
- SKI (SKI proto-oncogene)
- SLIT2 (slit guidance ligand 2)
- SPOCK1 (SPARC (osteonectin), cwcv and kazal like domains proteoglycan 1)
- SRPX (sushi repeat containing protein X-linked)
- SSC5D (scavenger receptor cysteine rich family member with 5 domains)
- SYDE1 (synapse defective Rho GTPase activating protein 1)
- THBS2 (thrombospondin 2)
- THY1 (Thy-1 cell surface antigen)
- TIMP2 (TIMP metallopeptidase inhibitor 2)
- TNS2 (tensin 2)
- TPM2 (tropomyosin 2)
- VASN (vasorin)
- ZBTB47 (zinc finger and BTB domain containing 47)
- ZC3H7B (zinc finger CCCH-type containing 7B)
- ZCCHC24 (zinc finger CCHC-type containing 24)
